# fibrillary astrocytoma

Organism: Homo sapiens
Source: Rat Genome Database disease ontology annotations
Evidence codes: IEP expression pattern

A malignant astrocytoma that is characterized as a low grade astrocytoma and has material basis in neoplastic astrocytes.

Genes annotated directly (1):
- KRAS (KRas proto-oncogene, GTPase): IEP PMID:19179066

Identifier: DOID:6726
Synonyms: fibrillary astrocytic tumors; fibrillary astrocytomas; fibrous astrocytoma
Parent terms: is a malignant astrocytoma
